Set: Erg
Species: Mus musculus (genes given as human orthologs)
Database: Harmonizome dataset JASPAR Predicted Mouse Transcription Factor Targets 2025
Description: v-ets avian erythroblastosis virus E26 oncogene homolog. This gene encodes a member of the erythroblast transformation-specific (ETS) family of transcriptions factors. All members of this family are key regulators of embryonic development, cell proliferation, differentiation, angiogenesis, inflammation, and apoptosis. The protein encoded by this gene is mainly expressed in the nucleus. It contains an ETS DNA-binding domain and a PNT (pointed) domain which is implicated in the self-association of chimeric oncoproteins. This protein is required for platelet adhesion to the subendothelium, inducing vascular cell remodeling. It also regulates hematopoesis, and the differentiation and maturation of megakaryocytic cells. This gene is involved in chromosomal translocations, resulting in different fusion gene products, such as TMPSSR2-ERG and NDRG1-ERG in prostate cancer, EWS-ERG in Ewing's sarcoma and FUS-ERG in acute myeloid leukemia. More than two dozens of transcript variants generated from combinatorial usage of three alternative promoters and multiple alternative splicing events have been reported, but the full-length nature of many of these variants has not been determined. [provided by RefSeq, Apr 2014] (NCBI Entrez Gene Database, 2078)
Link: https://ncbi.nlm.nih.gov/gene/13876
Set type: transcription factor
Association: target gene-transcription factor associations predicted using known transcription factor binding site motifs
Measurement: association by computational motif search

Genes (2500):
SYCP3, PRAMEF7, KRTAP4-5, VN1R5, ZNF34, KRTAP4-3, SPIN2B, KLK1, MRGPRX1, SSX4B, DEFA6, PRL, FBXW12, LILRB5, OR4C15, AADACL4, KRTAP4-1, OR5P2, SPOP, SERPINA3, MSANTD5, CLDN34, FAM9B, IFNA7, SERPINB9,
H2AL3, CISH, SIRPB1, C1QTNF5, EIF1AY, MAGEA10, TAS2R14, TCL1B, CYP3A5, HSD3B1, ASMT, ZNF429, ALYREF, GZMB, LY6S, OR2AG2, SLC22A9, CSTA, LOC107987479, OR8K3, OR4B1, RNASE3, TRIM5, OR2T5, OR5B3,
KRTAP29-1, CD209, BCL2A1, RASGRP3, KRTAP10-11, SPCS3, OR4C6, CHIA, RDH16, CWC22, CCL21, MRPS17, ZNF845, OR4X2, OAS1, OR10A3, ANG, MAGEB6, POTEA, SLC22A13, CYP4F12, CLEC2D, GSTM1, KRTAP5-2, SLC38A1,
RNF26, SPAM1, TAS2R10, SERPINA1, S100A9, ZNF747, SOAT2, OR5H15, PRDX5, OR4A16, SULT2A1, KRTAP13-3, IFT70B, CD300LF, CD300C, NLRP4, CD200R1, PCDHB5, GBP6, KRTAP5-11, CLEC4C, OR7A17, KLRB1, CES1, OR8G5,
ERVFRD-1, OR5T2, PPP1R2B, OR14C36, MMP1, LAMA4, SGPP2, GRIK5, OR7E24, OR7G2, DPEP2, CORIN, SERPINB6, NOM1, OR10AG1, HAVCR1, OR5D14, ZKSCAN4, OR5AN1, PUM2, KLK15, CHCHD4, OR8D1, TP53RK, LY6G6F,
FPR2, SPATA31F1, IL11RA, FEM1C, MFAP1, CYP4F8, OR10Q1, SLCO1A2, CS, KRTAP3-3, EIF4A3, ZNF436, OR10G3, CYP4F2, BRIP1, IFNK, BGLAP, WNT8A, RAET1G, STK24, APOL3, OR51V1, SLFN12L, RTL8C, MRLN,
CYP21A2, PCDHB4, GSDMC, CES2, VN1R4, CFTR, FRMD4A, RBMXL1, SPNS1, OR7D4, CKMT1B, PNKD, SRGAP2, OR4C46, KDM4D, PRSS57, SLC6A20, TELO2, SLC28A2, SAAL1, OBP2B, SLPI, OR8A1, OR10AD1, KRTAP16-1,
NDRG4, SLFN11, OR14A2, TCAP, IL21R, CYP2J2, CST3, OCM, TAAR8, SLC4A4, TBCE, SEMG2, CERS6, ADGRF4, SLC60A2, GAL3ST3, TAS1R1, MPND, SPPL2A, SNX20, VPREB1, RAB29, LCN2, PCDHB7, CPNE8,
PIMREG, C1S, NLRP3, GPHB5, AK1, SLC9C2, H4C15, TPSB2, MYOM3, SP8, TNFRSF13B, OR2H1, DLK2, RSPO4, FAM237B, XKR6, DDX59-AS1, UBE2F, LTA, SELENOP, ASDURF, CLIP3, SMARCD3, KISS1R, PTGIR,
ACKR4, CHCHD5, PIGF, CD19, ZNF233, KRTAP11-1, PABPC1L2B, ZNF724, OR8H3, NIBAN3, DSCC1, TNFRSF10D, MYCBP2, HLA-DMB, CLN3, CFAP161, PLSCR1, CCL8, RPL27A, MPP3, NLRP1, MRPS26, TMEM45A, VSIG2, IL22,
NAT14, SLC51A, NDUFAB1, PPP2R2C, LRRC49, OR5V1, OR5L1, SLC48A1, CCAR2, MCM7, PPM1M, MUSK, OR4C45, GLB1L3, SH2D3C, WDR5B, COG1, OR11H7, AREG, TSC22D4, TEDDM1, VWA5A, ANTXRL, ZNF892, SOCS4,
TOR4A, RBMS2, APBB1IP, NAT8, TRIM31, CES3, DPP8, TAC4, LEPROT, CAPZA1, STAP2, KHDC1L, RCAN1, CYRIB, TSPO, MPV17L2, MS4A6A, PPP4R3B, ARHGEF1, MCAT, TRAF3IP3, OR10G9, ERH, CHCHD2, OR2A14,
GPA33, CUL7, KRT33A, DEUP1, AGBL1, TNNI3, CXADR, OR2A1, ASB10, ALDH1A2, SLC22A5, TMC6, TMC8, PIKFYVE, INTS1, E2F4, COQ10A, MNDA, MAP3K7, CUL4B, GALNT12, TRIM54, ZNF780A, SERPINB3, DHX8,
DHX38, NANOS2, OR10A2, SYCP2, CCDC32, SLC25A11, SRP72, SERPINB1, CD28, MFNG, PCDH12, RNF14, RC3H1, TSPAN32, PEMT, GFY, TRRAP, TIMP4, ZDHHC12, LDB2, UHMK1, NCF4, TCP10L, MRGPRE, MOG,
GPNMB, SCGB1D1, SAYSD1, THSD4, STOML3, LDLR, CD22, SLCO6A1, GYG1, EMB, UGT1A7, PROC, IL18BP, CARD14, RNASE1, NDUFA2, BPNT1, HSPA4L, C5AR1, TSPAN31, REG1B, OR52R1, TLR3, CCR1, CRIPT,
AMBP, MPZ, CALHM3, CABP5, GPR83, OOSP2, HAUS4, SLC6A18, ZNF648, PRSS22, KIF20B, SNAI1, IDS, CHGA, OR5K2, MAGEB5, ST18, LMNA, LARS1, IFNL2, PTPN7, ZNF574, GGT6, FA2H, H2BC13,
TXN2, PDE8B, ADGRF3, TCEAL6, MYH6, STMN3, TMSB10, FLII, ADH7, ARFGAP2, SLC22A4, DPM1, MOCS3, TMEM223, HECA, H2AB2, TFF2, HCAR3, ZSWIM6, TKT, DNASE1, MOCS2, CPA6, NRSN2, NDUFA13,
PRR33, ITGA1, ASPA, KDELR2, OR5D18, ANO5, NCSTN, ZCCHC13, MAN1C1, VWA5B1, BBS5, GKN1, TIAL1, HACD4, AKR1B10, SRRM3, SLC22A3, FHIP1A, DERL1, APH1B, OR5F1, ZNF775, PDE9A, MINDY4, EGLN2,
URM1, DDX18, PAQR5, ASAP3, NPDC1, OR6B3, SDF4, GRIP2, B3GALT6, BPI, LY6L, UNC50, COA5, DSCAM, MCM3, ORM2, OR1I1, CNOT6L, FRRS1, BTBD16, STBD1, LRG1, LGALS3, ARFIP1, JPH3,
PHF11, CHMP1B, PCDHGA5, RAD54L, POMGNT1, CXCR3, TREX1, DYNLT1, ZNF668, BIRC5, LIMK2, MADD, CCDC157, SF3A1, FHIP2B, ANGPT4, SLC41A1, TIMP1, C1R, LYRM9, BBIP1, DNAH17, IP6K3, TMEM176B, KLF7,
RIBC1, RAPGEF5, TBATA, PTBP3, NOL9, SH2B2, RAMP3, OCSTAMP, HMGN5, PRSS33, NSG2, TAFA5, KCNG4, HNRNPUL2, VSIG10L, SLC27A1, DEFB110, SLC25A26, CPA4, INCENP, SMNDC1, TAF2, POTEF, ASB5, TRIM43B,
GPR141, CCDC69, SHQ1, CCDC142, P2RY6, PGGT1B, GPR20, KCTD11, TENM1, NMUR2, PIP4K2C, C1QTNF1, KCNMB3, ELOVL1, ZAN, TMEM259, ABCG2, CLSTN3, KRIT1, ACSL4, RPEL1, FHIT, FGG, SLC26A5, ZNF706,
DCST2, CRYGA, NMNAT3, OR9I1, MCEMP1, ITGA2B, CLVS2, ACTR8, ACO1, ELMO1, PCDH10, TLR8, CPT1A, TINAGL1, PI16, PALB2, CRISP3, PIK3CG, CXCL3, PLA2G12B, SYSRN, IQGAP3, APOA5, SUCLA2, SLC35G2,
ASIC5, LGALSL, MBD6, CIMIP2A, SACK1E, ADH6, RAB5C, GDPD4, CDC42EP5, REP15, CLDN7, KCNJ15, TESC, DYNLT2, SSC4D, TIE1, OR4K15, DPPA2, ZNF260, DENND6B, HBA2, CLASP1, EDA2R, SMIM29, KRTAP4-12,
THTPA, CLN8, RD3, MSI1, CASP6, VPS25, SH2D1A, MYADML2, ELK4, ADGRG1, SELENBP1, LPIN2, MMACHC, CHGB, TMEM150B, SLIT3, TPD52L3, EXTL1, MRPS34, SNUPN, ATF4, OSTN, CMTM2, KRT19, CIMAP2,
IRX4, OR56B1, RABGAP1, SLC50A1, AGPAT2, LECT2, KCNK1, VPS33A, PDZK1IP1, NLRP14, SLC25A29, AKR1A1, MPL, VSTM2B, LMBR1, SLC13A2, IFIT1B, ABHD17A, HAUS8, LHFPL5, MYOD1, PSMF1, DIDO1, RNF39, ZFPM1,
KLRC1, UNC13D, KLK5, THSD1, LURAP1, RTL5, RAP1GDS1, HYKK, F3, MIURF, C1D, CYB5D1, FERD3L, THOP1, SPINT1, CFAP20, GBP4, GOLT1A, PXMP2, ABI2, PRR23B, AMDHD2, CELF5, FADD, CLCNKA,
MPLKIP, CROT, PRRG1, DUSP10, KLHL20, NSUN7, ETFBKMT, CMC4, CHRNA2, HID1, GNRHR, RCAN2, RNASEH1, ABI3, CHSY3, RSKR, TPCN2, AAR2, PSEN1, CTU1, CCL27, PNMA6F, COX18, ARL6IP6, PRPF40A,
COL5A2, DLEC1, FAM110A, RND3, RAMAC, TMPRSS4, LONP2, LBP, TICAM1, ACER3, MAGEB2, ZNF77, LCT, MYCL, SLC37A4, CEACAM18, SULT1C3, SMOX, GPR146, CCM2, CLCA2, SELL, NDUFB11, SYNRG, ZFP36,
DDX56, KIFC1, PLEKHO2, ADAMTS3, MYOT, STAT3, RAB11A, ETF1, TSGA13, CNGA4, CCDC192, KAT7, MED8, GLYAT, TGM5, TXNL4B, USP48, APLNR, RCOR2, MARCHF1, XKR7, AOC1, EGFL7, HEPHL1, TUBB,
CERS1, OTUD1, CRIP2, KDELR3, TNFRSF4, RASSF3, CNTRL, COPS3, LARP4B, ANK3, RNASE12, EMILIN1, SERINC2, CBLL1, ATP6V0E2, ENPP5, PSMB4, CORO7-PAM16, PAPPA2, SMIM30, ATF6B, CCNB2, PIK3R6, PCNX3, PKLR,
SPATA22, TREM1, POLRMT, MED12, FCGR1A, MMP12, FANCC, OR5K3, CNTN2, ATP12A, PLAU, POU5F2, AQP5, YJEFN3, GIMAP7, TAS2R16, AGXT, MARK4, CELF2, WDR20, RBP1, CCL11, RAD51D, MRPS9, NAA80,
TMEM179, PLVAP, PELP1, RAMP2, TSSK6, ECI2, SHARPIN, ABCG5, B4GAT1, OR4C16, ROMO1, CHST1, NR2F2, PPCS, SCIN, CDC42EP3, BPIFA1, RDH13, SYN1, TMEM129, UBL4A, ATP7B, TACC3, PTRH2, INHBA,
SLC16A3, FEZF2, NOL6, RBBP8NL, DUSP11, ANKRD37, RGS18, ACOT1, IL10RA, AVPR2, PDE6C, PLP2, DAND5, NXT2, RBMY1D, GTF2IRD2B, PACRGL, RPS13, FAM32A, PLA2G4B, SEC22C, PPAN-P2RY11, HYAL2, PATE1, MEF2D,
ADRA1A, CDH23, ITIH5, POLE4, LY9, MAP2K2, CDH17, ACAD9, MOCOS, THUMPD3, TFF3, CYP2A7, KIRREL1, IL17RC, F2RL3, NCOA4, OPTC, SGSH, SLC26A11, JPH4, ZNF830, CCT6B, SLC10A2, OLFML3, FYN,
ANKHD1, CUEDC1, AP1S1, ARPP19, UNC5CL, NXPE3, COX7B2, MCL1, POLM, CREB3L4, CREB3L3, UROC1, GBP5, SEC24C, INTS4, ZNF697, ITGB2, PRELID3B, EID3, ETV3L, RNF180, DRD3, EIF3D, RBM3, MMAB,
SLC39A2, LNX1, NUTM2F, VOPP1, AKAP4, KLHL14, CACNA2D4, KRT9, EXOC3L1, CYP4X1, OR6C1, FBXL17, PIH1D2, NKAPD1, NWD2, OR6C2, GRK2, FUT7, CD3E, SPAAR, MARVELD1, BUB1B, SMCO2, MAP3K6, NKX2-8,
SPEF2, NOSTRIN, HTR4, DEFB130B, POLR2K, SEC23A, OR13A1, PVRIG, EIF5, SLC35B2, ADAMTS14, MYBBP1A, EIF2AK2, R3HCC1L, SMC1A, ZPR1, NECAB3, FAAP100, ELAPOR2, CIMAP1C, SYNGAP1, TRNT1, SERPINF1, ECT2, NAGPA,
OR51Q1, KCTD4, PEX26, TRPV2, GRIN2B, CLRN3, SCYL1, SETD4, SCO2, PDPK1, TRMU, RIOK3, ESR2, MOGAT2, CCR7, ANKRD1, PTGES3L, TMEM164, BTBD2, RNASE4, OGFR, CYP27B1, GPR62, OGFOD1, SPTLC2,
TBC1D23, IRAK4, ZNF274, IL1RN, PPP3CA, GIMAP6, CNOT11, WSB2, NPBWR1, EIF3H, LMO2, DCTN5, COX5B, TAF1C, ATP6V0E1, MAD2L1BP, HILPDA, FBF1, DSG1, ACRV1, GPR174, ASZ1, RUFY4, CASP8, MYO18B,
CCR8, SNN, GNG11, PAPLN, UPK1B, TSNAX, PADI3, AQP2, CYP46A1, TOR1B, ECSIT, GARIN1B, RGS1, ZYG11B, ZDHHC15, RNF40, STX6, ZC3H12A, STK4, TMED7, PGAM4, DLG5, SIX3, CREB1, SERTAD1,
KCNH8, EPPIN, ENTHD1, CD53, SPIB, STAG2, RETREG1, KBTBD11, HDLBP, ADRM1, LPAR5, PRSS16, FBXO22, RCCD1, ANXA1, LRIT3, VTI1A, GLP2R, TOP1MT, MAB21L4, TTYH1, ZNF407, CHERP, MED14, IRF3,
ISX, IRF2, TGM3, ORC6, SLC44A4, RTF2, TUBGCP4, PSEN2, NPRL2, B3GNT2, ALDH3B1, CXCR2, EIF3G, SKAP2, RAB39A, PMS1, ORMDL1, TRPT1, NUDT22, SH3GL3, TUT7, DMTF1, PTGIS, WNT3, EGFLAM,
DRC11, PPP1R37, TIMELESS, CTNNA2, CDCA4, NEUROG1, ALDH3B2, ZW10, ADAMTSL5, CCDC68, PLIN4, TRAPPC12, CCDC78, ANKRD22, GPR65, TOP3B, GTF2F2, KPNA2, TONSL, PGAM2, PMS2, IL12RB2, OR4F29, ARMC3, STYXL1,
MDH2, ASB11, BRCC3, ATG4A, ARHGAP1, CORT, USP19, PRKD2, DEFB4B, ARHGDIB, TFR2, HS3ST3B1, POT1, RBP7, MBD3L1, KCNH5, MPPE1, ITGBL1, LOC112694756, ZNF76, MRPL30, KIF1C, TMCO6, CYB561D2, ADAMTS4,
GPR26, OR2AJ1, STARD3, CSF3R, TRIM6-TRIM34, COG7, PCOLCE, ARL6, SOX15, GIPR, EPHA2, ECT2L, SMIM44, SLC6A16, SERPINB12, TRPM5, PDZD8, SLC17A3, RABGGTA, TAX1BP1, NDUFAF7, SPOPL, IRF4, SLC28A1, SLC68A1,
CDK16, PDCL, NUP98, PGAP2, IL12B, NLRP5, NAA38, CAMKV, SLC23A3, FASLG, EFCAB6, TTLL9, TMEM179B, SPHK2, MRPS18A, CD59, TLR9, TPTE, ALDH1A1, PLG, DRC7, CFAP157, CPNE1, WFDC2, AP3S1,
SORBS3, RETNLB, HSD11B2, KLHL18, POLR2H, MYO1F, EXOC5, TUSC2, KCNAB1, FCRLB, HRNR, ERRFI1, MTHFD2, PRSS2, TES, ZNF121, ALX4, TRAM1, NR0B1, EPHA1, HHLA1, GABPB2, ZNF655, LGSN, MRPS11,
JPT2, PGF, FOXH1, LOX, OR4X1, SCAMP2, MZB1, ZNF213, INTS9, MAP4K5, NCBP3, ITGAD, HCAR1, ARMH2, LHFPL3, DCAF8L1, ADAMTS8, PDE6H, OGT, TEFM, CPLANE2, CCDC70, NIPSNAP3A, SHROOM1, SECTM1,
ANO2, GPATCH2L, LRRC66, TRPM3, SACK1B, CCDC22, CNTFR, LDAF1, PAX4, C4A, S100B, UPRT, PSMC3IP, RNF167, OXLD1, CCDC137, SLC25A47, GALP, ZNF22, GP1BB, WDR46, SLC7A7, SYDE1, RAD51, SLC30A8,
MYBPC2, TINCR, MYOZ1, KRT5, SUPT20HL2, CEP350, TAS2R3, PSMA5, PALM, LIN7B, ZNRD2, ZBTB26, ZBTB6, RUNDC3A, PRDM15, CPT2, TAAR2, MRPL23, TUNAR, PMFBP1, LZTS2, PAK1IP1, KLHL1, CEBPZOS, ARID3C,
GPR183, ELOC, TRIB1, TAF1B, CREB3L2, IFIT2, NGRN, AGR3, BLTP3B, GCNT3, KCTD8, OR51I1, TPRA1, ACLY, SULT1B1, POLR1B, UQCC4, PHOSPHO1, FGD2, IFIT3, ASB2, KIF4A, MT4, ALDH1L1, FSBP,
GPR137B, RNF32, TUBA3C, SLC61A1, LRATD2, DNMT3A, CDKL1, BMX, CENPQ, RSBN1L, SEC24B, PPY, CCHCR1, MAPK14, KCNJ9, ERG, PPP1R12C, ZNF83, CENPW, PLA2G6, ING5, SMIM1, SUSD1, XXYLT1, ENY2,
ZFP41, VDAC2, ADGRG7, SZT2, SMG1, TMX1, SLC35D3, BLNK, MCFD2, EPHX1, STARD8, KLK10, MSRB2, GID4, DLC1, ZNF420, BCO1, CXCL10, PIGH, LIMCH1, RNF43, NUF2, CCNJL, LDHA, GSDMA,
TTI2, PPFIA2, MRPL37, FGF11, SGK3, PRPSAP2, DEFB107A, TRIM9, SVEP1, DUSP12, GNPDA1, OR11H4, GDPD2, GAST, FBXL14, NAPSA, TANK, DYDC2, GPR15LG, KCNC2, CEP89, TINF2, FOLH1, CCDC51, TMA7,
TNRC6C, WDR83OS, NHLH2, INHBC, SIAH1, CEND1, GALE, SPMIP2, CLEC10A, DCN, TRAPPC6A, BLOC1S3, GJC2, ODAD2, IGSF6, MEI4, DNASE2B, TTC17, CDC5L, NUP50, ENOX2, ARPC1B, GJA1, MCHR1, SLC5A9,
ZGPAT, ACSM1, MAP3K11, TOGARAM1, TYRO3, ACAP2, CALML5, UCHL5, MYRF, GALNT2, SDE2, ENTPD1, CADPS2, HPD, C4BPA, CHRNA9, CLEC5A, NDUFA9, ULK4, POLA2, ITPKA, FNDC7, KRTAP8-1, RIOK2, CASD1,
HTR1F, ADH1B, EBF4, SH3GL2, EPHA10, POLR2G, ZC3H3, THRAP3, OR3A1, ALKBH4, LRWD1, RFX7, ZNF18, NEURL3, PIGU, STK38, SETD1B, PRKCSH, SRMS, PTPRCAP, PDE6B, FUNDC2, NKX6-3, PLPBP, CCDC77,
TFEB, SULT1A4, KCNK6, DHRS4L2, POLH, XPO5, DTX3, GLRA2, NRXN1, SUMO2, DMGDH, TBC1D2, DLX6, DDX55, SYTL3, TEK, OLFM4, EPX, FGF13, SYTL5, CNOT8, DCUN1D1, SQOR, HPSE, IL36RN,
RPL14, RO60, PFKL, OR56A4, SNCA, SLC25A37, ARHGAP33, RIIAD1, RAC2, DEGS1, COX6A1, TRAPPC3L, PCDHA1, HPS6, STK32B, P4HA2, SOD3, JKAMP, OR13F1, PRSS35, PDCD4, BGN, FZD9, GRXCR2, PAM16,
ACOT11, TCTN3, TRIM47, FSIP2, ENO2, FAM236B, FBRS, ARHGAP44, ADGRG6, EDEM1, MYLIP, BPIFB1, RANBP3, ALDH1A3, TRIM38, OR5AL1, SLX1A, OVOL3, TNS2, HS3ST6, WFDC13, SAXO1, NGDN, PDP2, SORL1,
ATP1A4, ACKR3, TIMM8A, PRKD1, CEP164, SPAG4, CREG1, SCG5, SLC35A5, ATG3, OR4F17, FURIN, LCMT2, MAPDA, LRIG1, CPPED1, CHRM4, P2RX5, UTP14C, LDLRAD2, UMAD1, SIAE, CNTNAP2, HSPB2, OR52H1,
CLDN25, NIT2, NMRK2, SMCHD1, PNPLA3, CWC15, WDR70, EML1, SPRR4, LRRC37A2, ZNF469, SLC13A4, NFS1, C1QTNF2, LMBRD2, FAM50B, CD79B, TOMM7, RNF19A, XKRX, KLHL25, CUL9, SLC15A2, CIMIP1, CD300LD,
NIN, SURF6, ZMYND12, GPR135, RETN, POLE2, IBSP, ELF5, ZMIZ1, LRRC75B, ADAMTS13, MGST1, ITIH2, AKAP14, SERPINA9, PGLYRP2, BTN1A1, CACNA1D, PBLD, FLYWCH2, DCDC2C, RPS9, PREB, LGALS12, EPAS1,
BRINP3, KCTD12, GABRA6, LEFTY1, OXCT2, ZNF691, PGBD5, DNAJC13, SLC35F5, PLK3, ASPSCR1, TRMT6, IRGM, CCDC106, ZNF865, MYH9, FRYL, PKN2, SLC12A8, UROD, NADK2, COPA, RBM43, LAMA1, AGTR1,
DNAAF11, SRP54, RNASEH2B, PLEKHS1, OR5K4, YTHDF2, STOX1, FGF18, ZSCAN18, MEGF8, OR52E2, ABCB1, CCDC89, ATP2B1, RNF31, CCL23, ZNF395, SPATS2, KBTBD4, NDUFS3, LPP, NDEL1, CARD6, USHBP1, ZNF496,
FERMT3, CTSO, TIMM50, HOOK3, LIME1, ENPP3, AMIGO1, DDX23, METAP1D, ATP5PF, STON1-GTF2A1L, LSP1, RPL37, SLC33A2, PRR5, MPEG1, TAF1A, DISP1, CCL17, SAMD11, GIMAP5, OR5M1, TRMT13, XRN2, DIAPH1,
CD2BP2, LPCAT1, CEP128, TSHR, LTB, EP400, RFESD, MORN5, NDUFA8, ITGB3, CAPSL, ETAA1, OR1N2, B3GNT4, TXNDC5, SERPINH1, AGAP2, TMEM106A, CKS1B, TMEM59, PHETA1, FBXW5, TRAPPC9, TEX19, CMTM6,
TMED10, KRT8, AMN1, STT3B, PPFIBP2, METTL2B, SCAF1, NLRC4, SMPD1, OR2V2, SMLR1, SLC22A15, WASHC4, CSNK1G1, TRIP4, GAP43, SLAMF9, MRI1, TLCD5, OR51B6, ARHGEF39, TEX261, ACAP1, DNALI1, WDR75,
BAK1, HLA-DQB2, OSMR, DEFB123, IL33R, PLA2G2E, KMT5B, CORO2B, PCBD1, RIPOR1, PTPN6, EIPR1, STPG2, SC5D, PML, KRCC1, RHBDF1, DIO2, TACO1, CLCA4, CNPY4, TAF6, MDGA2, SLC4A2, MTCL3,
PARD3, ZDHHC18, PLPPR2, ZFP1, SCAF4, UNC45B, GPR55, ZNF205, CNN2, NOP53, AAMDC, STX11, HSPA4, RIN1, MYEF2, PSMA1, POLR1H, KPLCE, CCDC38, GAS2L2, ASCL5, SHOC2, HINFP, SLC39A8, SPCS2,
DAPP1, FECH, RALB, JSRP1, SLC44A3, OR6C6, IFIH1, NLRP10, NEDD9, SLC15A3, INPP4A, SLC67A1, UQCRFS1, RPL6, LEMD1, HEYL, ZFP92, ZNF853, GHR, ERCC1, TMEM43, POFUT4, ITGAL, PDGFD, RPL34,
IRF5, PCDHGC5, PCARE, SEPTIN3, CALHM2, PPRC1, PLXDC1, PRSS38, CDK14, KCNC4, SLC12A4, TERF1, IBA57, PHACTR2, ACOD1, MTHFD2L, DPP7, DHFR, GFUS, IRAG2, OR4C12, TMEM154, DLL3, PABPC3, LHFPL7,
TMEM230, NFKB2, FOXRED1, CSF2, NDUFS5, EDC4, CSPG4, CHAMP1, TTC39C, PIK3R1, RERG, GZMM, MRPL13, SOX10, GRAPL, KLHL32, TNFRSF14, TTC34, HMOX1, CALCA, E2F7, GAR1, S100A11, NDST2, GFM1,
ZC2HC1B, CD180, P3H3, AP1M1, PTPMT1, ARHGEF9, PKP2, REG4, ADGRE1, DNAJB1, TECR, NR2C2AP, TAS2R40, ASXL2, LTBR, U2AF1L4, PSENEN, AQP3, GJD3, NXNL1, ASB16, DEFB118, SLC36A3, SLAMF6, PEBP4,
HNRNPF, STAU1, FBXL5, RPLP2, MAP3K2, ALOX5AP, SSU72, KAT5, CLCN7, ZFP57, WAS, NANOS3, LYG1, TACR1, CUL1, PAX2, LHFPL6, POU4F3, QRFP, FXYD2, CTNND2, NAP1L4, EIF5A2, GPSM1, SIRT2,
MGARP, CD40LG, DPP6, FAM171A1, ARHGEF6, SPICE1, COX14, ITGB7, POF1B, IL17RA, APOC3, GPR143, APBA2, USF1, SCYL3, ARHGAP35, DDRGK1, PTPN1, CCR5, MRPS31, ERMARD, FNDC9, CHRNA4, SBDS, ASAP1,
EFHC1, OAS3, HMGA1, FYRD1, LRAT, TDG, KRT40, MBD5, GCM2, PPP2R2A, SLC16A7, PHLPP2, RNF150, TGFB3, CD6, ENO1, RPL36A, ARMCX5-GPRASP2, GALC, PI4KA, CH25H, DNAH11, MKLN1, EIF4G2, ZNF488,
P2RX2, RPAP1, HOGA1, ETV1, CIMIP4, CSTF2T, ZNF475, MRO, ESR1, ERLIN2, FOXO4, NAA50, ATP6V1A, PHF21B, DOLPP1, NSMCE4A, NSUN6, UBE2Z, SLC9B2, RBM33-DT, ASB9, ANKRD34B, SYNJ1, MBNL1, KIF5A,
TROAP, EHHADH, RAB27B, RUNDC1, CA1, GOPC, EXOC6, BLVRA, SH3D19, PDE10A, BMAL1, SPECC1L, CRHR2, NOTO, WDR43, ERICH1, ORMDL2, ZFYVE1, DCAF13, SMDT1, NAGA, PHETA2, IPO8, RPS6KA2, PRELP,
SLC7A9, COBLL1, SAMD13, ICAM2, TMIGD3, CHRNB3, CRHR1, GALNT6, DUSP21, INCA1, LINC02762, PPP1R14A, PCDHA3, ALG12, CA5A, CYBC1, USP7, NUDT21, RWDD2B, DIABLO, FFAR1, NCKAP1L, UBAP2L, PHKG1, TRIM7,
NTS, PCDHB2, LHFPL2, TMCO4, CRPPA, CITED4, KNDC1, FRS2, TACR3, GPR149, PWP1, PIK3R5, CFAP57, EBNA1BP2, CLTA, C1QTNF7, PIGR, LZIC, NMNAT1, SLC17A9, PTPRB, TMT1A, TPGS1, VPS26C, NT5DC3,
CHRM1, PFKFB1, DAPK2, PRIMPOL, MAN2B2, LMTK2, CRX, ATP13A4, LXN, TTC7A, LETM1, SLC25A45, CDKL2, CHI3L1, PGK2, PHOX2B, RIN3, PIGG, GSG1L2, KIF3B, DERL2, GDPD5, GDF5, PANX2, IL5,
MSRA, FOXK1, MYO3B, SIGLEC1, MTFMT, LEMD2, CCDC182, ACBD5, IL18RAP, TAS2R42, TMEM102, ADGRG3, CD96, DEFB116, C5, RBM10, CTBS, NPY2R, ST14, TSHZ1, PTGR3, GPR68, YTHDC1, CIBAR2, NCKAP5,
ANKAR, HTR6, PLA2G4D, UBLCP1, WDHD1, ZCCHC2, MSMB, PLA2G2C, CFAP92, PWP2, KLF15, LOC107985101, REDIC1, GIN1, SPARCL1, ACKR5, NPR2, TRMT10B, FILIP1, KANSL2, SLC5A10, SNX7, GPANK1, TRABD, SYK,
RHOD, DNAJC14, QPCT, B3GNT9, AIM2, PPP1R9B, PKD2L1, BYSL, ACY1, SBSN, TTC9, LRRC3C, MRGPRG, PTGER1, CACFD1, IGF2, EEA1, KRT17, TRAIP, LCMT1, SMAP1, PIBF1, TBC1D2B, ZNF570, IDI1,
RBCK1, MSN, SLC71A2, MAP4K2, FOXA1, OR51G2, PNPLA5, ITIH3, ATG12, MIMS1, RNMT, EFCAB7, CCNDBP1, ABCC8, NPRL3, ABCD3, WDR89, NOXA1, RPL22L1, ZSCAN29, IVNS1ABP, NSUN2, CCIN, NEIL2, TSPYL1,
ABCD4, TMEM221, KCNIP2, FGL1, SEPTIN2, DDX50, HESX1, RNF141, MARK3, DPYS, HIP1R, TNFSF9, THOC5, PEX39, MS4A7, OR5A1, SPINK1, DUSP18, SCGB3A1, SOWAHC, SEPTIN10, WAC, SPATA2, RFX6, SLC25A42,
DYNLT2B, MED4, TRIM26, ABO, PTPRT, SEMA6D, KAT6B, MINPP1, ANKRD34A, WBP1L, GKAP1, RPS6KA1, YWHAZ, DRP2, ARHGAP31, TMEM138, HRH2, PRSS58, SPATA25, EXOC3L2, PARG, TIMM23B, COMMD7, DRC11L, MOSPD2,
PPP6R1, CTTNBP2NL, SYNJ2BP, TOM1, TMEM139, RTKN, IRAK1, SLC31A1, SPEG, THBD, GPR31, HEPACAM2, VPS50, PRSS56, CCDC93, CCDC81, BET1L, LRRC59, MIDN, ADCK2, OR56A3, PPP1R14D, NPFFR1, HRC, UXT,
SCGB2A1, SUPT4H1, NME1, RTN4RL1, SLC6A1, PPA2, ZNF148, CSTB, CCDC39, CLEC4G, SH3BP2, PROM2, MOSPD1, NREP, CFAP300, DENND1C, ACTR1B, PBX4, LIN7A, OR5M3, SCAI, CNTLN, FBXW10, HAUS7, LGALS3BP,
APOBEC3H, SOCS5, NOP14, TTLL13, RIPK2, ZNF474, IL23R, SIKE1, UBXN1, ZEB2, CIMAP3, FGGY, PPP1R12A, DUSP28, ZC3H18, CLDN1, TREML2, PPP1R15B, HELQ, MRPS18C, ALG8, MAP2K5, DNASE2, WDR64, ANGPTL2,
PATE3, NDFIP1, RRS1, FGFR4, SPACA3, SPDYE21, TNFSF12, CDK6, NIM1K, LTF, RPS6KA3, EIF2B5, ISCU, SART3, RORA, AMPD3, DBH, COLQ, CLEC4E, C1QTNF3, NMNAT2, IGSF9B, INVS, SLC35H1, ANXA8L1,
METAP1, TMIGD1, PENK, GRB14, ST6GALNAC3, OR2A25, PHLDA1, DPYSL4, MYO1B, HNRNPL, PUDP, HTR1A, GDAP1, GNGT1, PDE8A, OR52N2, ADORA2B, ZC3H10, CXCL17, DQX1, CCDC82, KRT84, SEMA4A, VASH1, XPO6,
TIRAP, HMBOX1, PURB, DEFB124, ACVR1B, PIGM, SIRT6, RTL3, FZD6, CENPK, RAN, KRABD1, RNF185, LRRC26, GALNT10, CDK20, CANT1, SPATA31G1, SH3BP5L, TSHZ2, KLKB1, TBCA, PLA2G1B, ALDOC, COL6A1,
SPTAN1, NXF2, SERPINA2, KISS1, DSPP, APEX1, OSGEP, STAM2, PPM1E, LEPROTL1, FKBP1B, RAPGEF4, SLITRK3, LIMA1, PLGRKT, CD274, POLD4, TDRD7, ADAMTS2, FRZB, GULP1, UBE4B, OR10H2, LINC02268, DCST1,
TMEM209, SSMEM1, PHRF1, DHDDS, WFIKKN1, LOXL4, PCNX2, CHRNB1, PLXNA2, ZFP36L2, YPEL2, PTPN23, LIPG, CEBPZ, AK4, AFG3L2, KCNK2, TCF19, MIS18A, OVCA2, DNMT3B, PKN1, COLEC11, RNPEP, AGPS,
D2HGDH, OR5C1, SLC35E2B, OR7G3, IRX2, ADAM20, ZDHHC5, CIAO1, TMEM127, PDLIM2, HDHD2, PGAP1, INPP5K, CIB4, CC2D2B, ADD2, ASCL4, KIDINS220, DNLZ, ZNF512, GLOD5, GBGT1, BDH2, SLC35B3, NUP160,
PLP1, LAMTOR5, TOMM40L, RALGAPA2, SLAMF1, KCND1, LSG1, TIPE2, ZDHHC9, FLAD1, OR8K5, POLE3, AEBP1, UBA7, NOP56, FAIM, SFT2D1, TRIM42, PP2D1, DGAT2L6, TAF8, FAM234A, ST8SIA3, RTP4, URAD,
CNKSR2, SPINK2, UNC45A, CFAP91, ITGA2, IRAG1, PET100, GARIN4, BDH1, SAMD12, RNASEH2C, CD244, SMIM40, FAT2, C1QC, CEACAM16, SERPINB10, YWHAG, TNFRSF18, MOB1A, ESM1, TMT1B, BBOF1, FAM151B, TRAF4
